periventricular stratum of r9Ve
Mus musculus, Enrichr library Allen Brain Atlas

Set type: genes expressed above or below the brain average in a brain structure
Resource: http://www.brain-map.org/

Up-regulated or higher (301):
Tbx3, Lrriq4, Map4k5, Tmem190, Ing1, Mgam, Pax4, Tjp3, Nup98, Cwc25, Tcirg1, Rbbp5, Slc22a5, C12ORF56, Fech, Bicc1, Gpx5, Ostc, Prss21, Lrrc58, Prss42, Prg3, Ipmk, Mybpc3, Rrm2b,
Padi2, Lig1, Colec12, Slc23a3, Pex6, Zfp846, Csgalnact2, Ankrd60, Apoa5, Pcsk4, Dsc2, Cln8, Mpz, Apol6, P2rx2, Hoxb5, Tie1, Lhx1, Cth, Hmx1, Hoxa2, Ankrd61, Fzd6, Pdcd1lg2, Phf6,
Msgn1, Bcar1, Slc35a5, Gpbp1l1, Gemin5, Lgals4, ADSS, Entpd1, Fads1, Mad1l1, F11, Pkd1l2, Mb, St8sia4, Ccl11, Rbpjl, Hoxb3, Ints11, Cd80, Lmx1a, Elavl1, Tmem43, Txn1, Slc6a16, Lrrc34,
Tinag, Olig3, Kat5, ZNF251, Ghr, Tsc1, Ahsg, Gprin2, Ppp2r3c, Lhfpl3, Ctdp1, Mier3, Olr1, Mis18bp1, She, Tbx6, Mvd, Ubxn7, Adam7, Zbtb7c, Nfatc2ip, Nsdhl, Zfp579, Hoxc6, Senp8,
Sigirr, Iqch, Pde3b, Tgif1, Parn, Prss57, Hmx3, Plekhg2, Armcx5, Slc39a11, C16ORF58, Lrrc19, Angptl6, KIAA0391, C1ORF146, Mylk, Wnt16, Fam174a, Bbs1, Rnf168, Ttc34, Ly6g6d, Leprot, Dytn, C1ORF86,
Fastkd2, Tm2d1, Ccr2, Nus1, Lemd3, Slc13a2, A2m, Adam32, Mfap5, Cdh1, Xiap, Commd8, Hectd3, Elf4, Ryr3, C4ORF19, Crls1, Bcan, Asb2, Bpnt2, Nudt18, Taar9, Chchd4, Rgn, Jak3,
Ddx11, Mavs, Adra2b, Rasgrp3, Hus1, Lrch2, Sat2, ZNF773, Jag2, Dao, Tnfsf14, CYP4A22, Foxo4, Dnajc9, Cngb3, Chrnb1, Glipr2, Vrtn, Chm, Lrrc10, Caprin2, Vamp5, Ubxn10, Sfxn5, Tyr,
Sst, Helt, Bhmt2, C16ORF62, Mybl1, Pex11b, Agr2, Gjb3, Hmgb4, Tmem192, Tk2, Cartpt, Hyls1, Myf5, Vsx2, Zfp341, Etv3, Znrf4, Il12rb1, Clec1a, Klhl25, Phgdh, Hmga1, Nynrin, Hif1a,
Kcna5, Zfhx4, Ywhaz, Tshb, Or4k1, Klf1, Abcc9, Ccdc154, Srprb, Tmco5a, Hk2, Bivm, Saxo1, Psmf1, Zic3, Slc18a3, Tmc7, Fyttd1, Igfbp3, Msh6, C1ORF52, Ccl17, Samhd1, Pax7, Abca9,
Dennd2c, Gpr22, Tmem225, Wfikkn1, Il21, Hjv, H3c8, Plac8, Ehd4, Fuz, Eif3f, Sncaip, Vat1, Nmral1, Art5, Spint4, Tas2r138, Fgl1, Crispld2, Haus6, Xpnpep2, Mospd3, Mfsd2b, Stk36, G6pdx,
Tmprss4, Prpf3, C3ORF33, Phkg1, Ly6g6c, Lsp1, Klkb1, Plin2, Scgn, Stk17b, Ghrh, Olfm4, Plk3, Uspl1, Psen1, Tnfrsf14, Slc6a13, Pate2, Cul4b, Asb15, Cabp4, Tyw3, Slc27a2, Gdpd3, Atg14,
Gabrr2, Xrn1, Bpifa3, Haus1, Sanbr, Rpusd4, Cdk10, Cst7, Ndrg2, Nrl, A4galt, Hcrtr2, Wdr70, Xpo5, Il15ra, Uck1, Ptch1, Phox2a, Ccdc82, Zfx, Mecp2, Rag1, Cdkn2a, Ift74, Cpvl,
Pgpep1l

Down-regulated or lower (300):
Cilk1, Zfp422, Zkscan14, Nck2, Chmp7, Emp3, Sqor, Emcn, Flcn, Tdrd3, Mettl8, Gast, Rps15, Hsf5, Mrpl12, Med27, Scp2, Zfand6, Hsd17b4, Dnajc4, Zfp473, Fblim1, Galt, Alg3, St6gal2,
Hook2, Ambn, Cd5, Nudc, Accs, Cmklr2, Hsd3b2, Zscan20, Cplx4, Vill, Sdhaf4, Ssr3, Dhx30, Rexo2, Carm1, Tlcd4, Unc45a, Aup1, Bcl2l14, C12ORF10, Dctn5, Miox, Copb1, Abraxas1, Pigyl,
Nup88, Glb1l2, Plscr1, Dtx2, KIAA0020, Rab24, Parvg, Acp2, Nans, Cwf19l1, Nxt1, Zmynd11, Sdhc, Alkbh7, Vma22, Rfc4, Nle1, Scyl3, Hyal1, Tspyl1, Rfesd, Tmbim6, Rbm11, Gata5, Kmt5c,
Mpg, C14ORF39, Wdr5, Cyp1a2, Dhrs11, Or1b1, Tmcc3, Plpp5, Zcchc9, Eps8l2, Upk3b, C19ORF70, C1ORF177, Rnase12, Ldhc, Rbm8a, Yipf5, Dcaf12, Reep3, Mageh1, Ifrd2, Ect2, Sirt3, Tgm4, Ucp2,
Crtc2, Ccnb1, Pla2g1b, Prr12, Ltv1, Sh3yl1, Pank3, Clps, Ahsa1, Il1r2, Ube2h, Gin1, C1ORF54, Rabl2, Kansl1, Fbxo45, Fam20b, Vti1b, Rab17, Rfwd3, Fbp2, Slc15a2, C17ORF85, Ifit1bl2, Mtmr10,
Sgce, Spp2, Zfp42, Edaradd, Aplf, Hbs1l, SERPINA1, Mrps16, C11ORF24, Mdfi, Cog8, Rnase13, Eif3b, Cd86, Igf2bp1, Lmbr1, Pafah1b2, Sav1, Spats2, Rgmb, Brox, Ovch2, Stat6, Fkbp3, Ssx2ip,
Blk, Tex13a, Tcea1, Cdc42ep2, Bhlha15, Grik4, Rnasek, C10ORF32, Hacl2, Coro1a, CYP3A5, Rrp7a, Commd3, Efcab5, Dmrta1, FAHD2B, ZNF169, Nek2, Dync1li1, Derl1, Ltf, Washc3, Hgfac, Sap130, Riok2,
Metap2, Appbp2, Smc5, Agpat1, Deaf1, Plec, Pum1, C16ORF70, Exosc7, CST9L, Rtp4, Mical2, Isl2, Tmem168, Mcoln2, Yipf4, Xpo1, Pik3r6, Klf15, Isca1, Mprip, Zfp608, Zswim1, Cnot6l, Fam110a,
Zfpl1, Upp2, Pdzd4, Tapbpl, Gnmt, Svbp, Anxa13, Scly, Apip, C17ORF58, Eaf2, Cbx2, Sell, Pex3, Cnot10, Tram1, Lox, Nono, Pdc, Grhl1, Agxt, Bnip2, Fmo1, Zfyve28, Tmprss11e,
Cog2, Mepce, Catsperg2, Alas1, Atad1, Rnf180, F2rl1, Pou1f1, Mpo, Comt, Kras, Gamt, Fermt1, Med6, Arsk, Slc26a5, Tars1, Mmp12, Upb1, Dpagt1, Tm9sf1, Fam180a, Cort, ZNF644, Ocm,
Pecr, Snrnp70, Cxcl17, Tubg2, Rpusd1, Itgae, Eef1g, Fbxo30, Rab27a, Phf23, Enox1, Mrpl36, Ccdc7a, Fgf21, C15ORF43, Taf6l, Mep1b, Capg, Xrcc2, Npepps, Fanci, Prpf19, Snx11, Stk16, Tbc1d13,
Pah, Glb1, Zbtb33, Poglut2, Gal3st1, Gnl3, Proc, Zfp410, Fermt2, Rsu1, Trappc9, Snrnp25, SERPINB4, Mettl25b, Airim, Cdc42ep1, Necap2, Tnni3, Mtif2, Ccnl2, Hars2, Meltf, Ccdc77, Lzic, Fahd1
